Structure: blood vasculature
Species: Danio rerio
Database: Alliance of Genome Resources curated wild-type expression
Description: Is an interconnected tubular multi-tissue structure that contains blood that is actively transported around the organism.
Identifier: ZFA:0001079
Parent terms: is a cavitated compound organ; is a vasculature
Child terms with annotated genes: artery (414); vein (353); cardinal system (190); capillary (5); blood vessel (577)
Aspect: zebrafish anatomy
Further genes annotated only to more specific terms: 523

Genes expressed here (67):
- plcg1 (phospholipase C, gamma 1): (Hatching:Long-pec, RNA in situ) PMID:15998812
- aqp8a.1 (aquaporin 8a, tandem duplicate 1): (Pharyngula:High-pec, RNA in situ); (Hatching:Long-pec, RNA in situ); 2 more
- nrp1a (neuropilin 1a): (Pharyngula:Prim-5, RNA in situ) PMID:16110501
- lama4 (laminin subunit alpha 4): (Hatching:Long-pec, RNA in situ); (Pharyngula:High-pec, RNA in situ)
- mtmr8 (myotubularin related protein 8): (Pharyngula:Prim-5, RNA in situ) PMID:19325702; (Hatching:Long-pec, RNA in situ) PMID:19325702
- hbbe3 (hemoglobin beta embryonic-3): (Segmentation:20-25 somites, RNA in situ) PMID:19027849
- naa35 (N-alpha-acetyltransferase 35, NatC auxiliary subunit): (Pharyngula:Prim-5, RNA in situ) PMID:16484612
- cyb5r4 (cytochrome b5 reductase 4): (Pharyngula:Prim-25, RNA in situ) PMID:15827125
- ptgs1 (prostaglandin-endoperoxide synthase 1): (Pharyngula:Prim-5, RNA in situ) PMID:15936346
- dusp5 (dual specificity phosphatase 5): (Pharyngula:Prim-25, RNA in situ) PMID:15827125; (Segmentation:26+ somites, RNA in situ) PMID:15802528; 1 more
- tek (TEK tyrosine kinase, endothelial): (Pharyngula:Prim-5, RNA in situ) PMID:16527746
- cavin1b (caveolae associated protein 1b): (Larval:Protruding-mouth, RNA in situ) PMID:18191225
- ackr5 (atypical chemokine receptor 5): (Pharyngula:High-pec, RNA in situ); (Segmentation:26+ somites, RNA in situ) PMID:15802528; 3 more
- rhag (Rh associated glycoprotein): (Larval:Day 5, RNA in situ)
- kdr (kinase insert domain receptor (a type III receptor tyrosine kinase)): (Larval:Day 4, RNA in situ) PMID:17698971; (Hatching:Long-pec, RNA in situ) PMID:17698971
- adora2b (adenosine A2b receptor): (Pharyngula:Prim-5, RNA in situ) PMID:19070682
- osr1 (odd-skipped related transcription factor 1): (Hatching:Long-pec, RNA in situ); (Pharyngula:High-pec, RNA in situ)
- clec14a (C-type lectin domain containing 14A): (Segmentation:26+ somites, RNA in situ) PMID:15802528; (Pharyngula:Prim-5, RNA in situ) PMID:16336046; 1 more
- crip2 (cysteine rich protein 2): (Pharyngula:High-pec, RNA in situ); (Hatching:Long-pec, RNA in situ)
- cyp1a (cytochrome P450, family 1, subfamily A): (Hatching:Long-pec, RNA in situ) PMID:17961207
- aqp1a.1 (aquaporin 1 (Colton blood group) a, tandem duplicate 1): (Hatching:Long-pec, RNA in situ); (Pharyngula:High-pec, RNA in situ)
- mcamb (melanoma cell adhesion molecule b): (Larval:Protruding-mouth, RNA in situ) PMID:15580611; (Segmentation:20-25 somites, RNA in situ) PMID:28589943
- esama (endothelial cell adhesion molecule a): (Segmentation:20-25 somites, RNA in situ) PMID:19504456
- flt1 (fms related receptor tyrosine kinase 1): (Segmentation:20-25 somites, RNA in situ) PMID:18094332
- rap1b (RAP1B, member of RAS oncogene family): (Pharyngula:Prim-5, RNA in situ) PMID:19093037
- cdh5 (cadherin 5): (Pharyngula:Prim-5, RNA in situ) PMID:15849270; (Pharyngula:Prim-5, RNA in situ) PMID:16336046; 6 more
- flt4 (fms related receptor tyrosine kinase 4): (Hatching:Long-pec, RNA in situ); (Pharyngula:High-pec, RNA in situ); 1 more
- etsrp (ETS1-related protein): (Pharyngula:Prim-5, RNA in situ) PMID:16336046; (Segmentation:26+ somites, RNA in situ) PMID:15802528
- tagln2 (transgelin 2): (Pharyngula:Prim-15, RNA in situ) PMID:16469878
- dab2 (DAB adaptor protein 2): (Pharyngula:High-pec, RNA in situ); (Hatching:Long-pec, RNA in situ)
- fhl1b (four and a half LIM domains 1b): (Pharyngula:High-pec, RNA in situ); (Hatching:Long-pec, RNA in situ)
- vap (vascular associated protein): (Pharyngula:Prim-25, RNA in situ) PMID:15827125
- aplnrb (apelin receptor b): (Pharyngula:Prim-25, RNA in situ) PMID:17336905; (Hatching:Long-pec, RNA in situ) PMID:17336906; 2 more
- akap12b (A-kinase anchoring protein 12b): (Segmentation:20-25 somites, RNA in situ) PMID:17575056; (Segmentation:10-13 somites, RNA in situ) PMID:17575056; 1 more
- cnn2 (calponin 2): (Pharyngula:Prim-5, RNA in situ) PMID:16317011; (Pharyngula:Prim-15, RNA in situ) PMID:16317011
- vegfab (vascular endothelial growth factor Ab): (Larval:Day 4, RNA in situ) PMID:17698971
- tpm4a (tropomyosin 4a): (Pharyngula:Prim-5, RNA in situ) PMID:18583338; (Pharyngula:Prim-15, RNA in situ) PMID:18583338
- lmo2 (LIM domain only 2 (rhombotin-like 1)): (Segmentation:26+ somites, RNA in situ) PMID:18627109; (Pharyngula:Prim-5, RNA in situ) PMID:15893977; 1 more
- tmem88a (transmembrane protein 88 a): (Hatching:Long-pec, RNA in situ); (Pharyngula:High-pec, RNA in situ)
- ets1 (ETS proto-oncogene 1, transcription factor): (Pharyngula:Prim-25, RNA in situ) PMID:15893977; (Pharyngula:Prim-5, RNA in situ) PMID:15893977
- mir126a (microRNA 126a): (Larval:Protruding-mouth, RNA in situ) PMID:15919954
- podxl (podocalyxin-like): (Hatching:Long-pec, RNA in situ); (Pharyngula:High-pec, RNA in situ)
- rasl12 (RAS-like, family 12): (Hatching:Long-pec, RNA in situ); (Pharyngula:High-pec, RNA in situ)
- calcrla (calcitonin receptor like receptor a): (Hatching:Long-pec, RNA in situ); (Pharyngula:High-pec, RNA in situ)
- fli1 (Fli-1 proto-oncogene, ETS transcription factor): (Pharyngula:High-pec, RNA in situ); (Hatching:Long-pec, RNA in situ); 7 more
- col4a2 (collagen, type IV, alpha 2): (Larval:Day 4, RNA in situ) PMID:35716957
- micall2a (mical-like 2a): (Larval:Protruding-mouth, RNA in situ) PMID:21035094; (Hatching:Long-pec, RNA in situ); 1 more
- ephb4a (eph receptor B4a): (Pharyngula:Prim-5, RNA in situ) PMID:16483140
- arl4ab (ARF like GTPase 4Ab): (Pharyngula:High-pec, RNA in situ); (Hatching:Long-pec, RNA in situ)
- gja1b (gap junction protein alpha 1b): (Pharyngula:Prim-5, RNA in situ) PMID:15649473
- tie1 (tyrosine kinase with immunoglobulin-like and EGF-like domains 1): (Pharyngula:High-pec, RNA in situ); (Hatching:Long-pec, RNA in situ)
- mmp9 (matrix metallopeptidase 9): (Larval:Day 4, RNA in situ) PMID:24567948
- fabp4a (fatty acid binding protein 4a): (Pharyngula:High-pec, RNA in situ); (Hatching:Long-pec, RNA in situ)
- epas1b (endothelial PAS domain protein 1b): (Hatching:Long-pec, RNA in situ) PMID:16997637; (Larval:Protruding-mouth, RNA in situ) PMID:16997637; 3 more
- nf1a (neurofibromin 1a): (Larval:Day 4, RNA in situ) PMID:19966217
- nf1b (neurofibromin 1b): (Larval:Day 4, RNA in situ) PMID:19966217
- adora2aa (adenosine A2a receptor a): (Pharyngula:Prim-5, RNA in situ) PMID:19070682
- kdrl (kinase insert domain receptor like): (Hatching:Long-pec, RNA in situ) PMID:17698971; (Hatching:Long-pec, RNA in situ); 18 more
- col4a1 (collagen, type IV, alpha 1): (Larval:Day 4, RNA in situ) PMID:35716957
- mrc1a (mannose receptor, C type 1a): (Pharyngula:Prim-25, RNA in situ) PMID:15827125
- naa50 (N-alpha-acetyltransferase 50, NatE catalytic subunit): (Pharyngula:Prim-5, RNA in situ) PMID:16484612
- si:dkey-222f8.3 (si:dkey-222f8.3): (Pharyngula:High-pec, RNA in situ); (Hatching:Long-pec, RNA in situ)
- sox7 (SRY-box transcription factor 7): (Pharyngula:High-pec, RNA in situ); (Hatching:Long-pec, RNA in situ)
- agtr2 (angiotensin II receptor, type 2): (Segmentation:20-25 somites, RNA in situ) PMID:19504456
- sgk1 (serum/glucocorticoid regulated kinase 1): (Pharyngula:High-pec, RNA in situ); (Hatching:Long-pec, RNA in situ)
- erg (ETS transcription factor ERG): (Segmentation:20-25 somites, RNA in situ) PMID:19027849; (Pharyngula:Prim-15, RNA in situ) PMID:19027849
- hif1ab (hypoxia inducible factor 1 subunit alpha b): (Larval:Protruding-mouth, RNA in situ) PMID:16997637; (Larval:Day 6, RNA in situ) PMID:16997637
